# Nerve degeneration

Organism: Mus musculus
Source: miEAA, MNDR precursor

microRNAs (18):
- mmu-mir-128-1
- mmu-mir-370
- mmu-mir-203
- mmu-mir-191
- mmu-mir-342
- mmu-mir-181a-1
- mmu-mir-29a
- mmu-mir-328
- mmu-mir-320
- mmu-mir-338
- mmu-mir-339
- mmu-mir-337
- mmu-mir-139
- mmu-mir-132
- mmu-mir-124-1
- mmu-mir-135b
- mmu-let-7d
- mmu-mir-146a
